# Small_Intestine-b cell

Organism: Homo sapiens
Source: Harmonizome dataset Tabula Sapiens Gene-Cell Associations
Set type: cell type
Association: gene-cell type associations by differential expression of gene across cell types
Measurement: gene expression by RNA-seq

b cell from small intestine associated with CL_0000236 (Tabula Sapiens)

Genes (100):
SMKR1, BAIAP3, LDLRAD4, ADGRE5, CD70, CCR7, CHRNE, SPIB, ZBTB32, EZR, COL9A3, LY9, PRDM4, TNFRSF13C, RILPL2, GNG7, SNN, TNFRSF13B, BCL2L11, EMP3, SFMBT1, SEMA7A, PHF20, REL, SMCHD1,
JUND, PIKFYVE, VPREB3, UCP2, SERPINB9, ATP1B3, YPEL5, SIK3, CD79A, PRDM2, FNBP1, PBXIP1, PCBP3, CDC42SE2, TRAF3, CAMKK1, CD83, KDM4B, MATN1, SESN3, RASSF6, TIGD3, IRF4, PTPN1, RELB,
ESR2, CREM, PDE4B, EIF2AK3, LPIN1, RALGPS2, USP36, NRROS, HLA-DQA2, BCL2, ZNF165, GPR183, RAPGEF1, SLC39A3, PGAP1, KMT2E, PLCG2, ALG13, ANKRD13A, ISG20, PLEKHA2, PARD6A, TLE1, UPF2, IDS,
BRAF, PWP1, NGLY1, CD72, CASP9, STK4, FAM222A, ARL14EPL, ORAI2, DDX27, BANK1, EHMT1, CXCR5, SPAG1, L1TD1, PELI1, CENPM, RFX1, ADAM28, YWHAH, PARP15, SEL1L3, JOSD1, AP1S3, FMNL1
